GOLPH3 (Homo sapiens): relations recorded in curated interaction databases

GOLPH3 interacts with AARS1 (BioGRID) [PMID 35831314]; ACADVL (BioGRID) [PMID 35831314]; AIMP1 (BioGRID) [PMID 26344197]; AMIGO3 (IntAct/BioGRID) [PMID 28514442, 33961781]; AP1G1 (BioGRID) [PMID 35831314]; AP1M1 (BioGRID) [PMID 35831314]; ARCN1 (BioGRID) [PMID 34473204]; ARHGAP1 (BioGRID) [PMID 35831314]; ARL6IP1 (IntAct/BioGRID) [PMID 25416956]; AVPR2 (BioGRID) [PMID 33961781]; B4GALT4 (BioGRID) [PMID 34473204]; BPNT2 (BioGRID) [PMID 33961781]; C15orf48 (BioGRID) [PMID 27499296]; C1GALT1 (BioGRID) [PMID 34473204]; C5AR1 (BioGRID) [PMID 33961781]; C5AR2 (IntAct/BioGRID) [PMID 28514442, 33961781]; CANT1 (BioGRID) [PMID 34473204]; CAP2 (BioGRID) [PMID 35831314]; CCNF (BioGRID) [PMID 36114006]; CHST6 (IntAct/BioGRID) [PMID 28514442, 33961781]; CHSY3 (IntAct/BioGRID) [PMID 28514442, 33961781]; CLPP (BioGRID) [PMID 33961781]; CMAS (BioGRID) [PMID 35831314]; COPA (BioGRID) [PMID 34473204]; COPB1 (BioGRID) [PMID 34473204].
GOLPH3 interacts with COPB2 (BioGRID) [PMID 34473204]; COPE (BioGRID) [PMID 34473204]; COPG1 (BioGRID) [PMID 34473204]; COPG2 (BioGRID) [PMID 34473204]; COPZ1 (BioGRID) [PMID 34473204]; COQ8A (BioGRID) [PMID 27499296]; COQ8B (BioGRID) [PMID 27499296]; COQ9 (BioGRID) [PMID 27499296]; CUL5 (BioGRID) [PMID 31253590]; CXCR4 (BioGRID) [PMID 33961781]; DCUN1D1 (BioGRID) [PMID 26344197]; DIPK1A (BioGRID) [PMID 33961781]; DIPK2A (IntAct/BioGRID) [PMID 26186194, 28514442, 33961781, 34473204]; DUSP9 (BioGRID) [PMID 27432908]; EBAG9 (BioGRID) [PMID 34473204]; EIF3E (IntAct/BioGRID) [PMID 26496610]; ELAVL1 (BioGRID) [PMID 19322201]; ENTPD7 (IntAct/BioGRID) [PMID 28514442, 33961781]; ESR2 (IntAct) [PMID 25604459]; EXT1 (BioGRID) [PMID 34473204]; FAM20B (BioGRID) [PMID 26186194, 34473204]; FAM3C (BioGRID) [PMID 34473204]; FKBP4 (BioGRID) [PMID 35831314]; GALNT2 (BioGRID) [PMID 34473204]; GALNT6 (BioGRID) [PMID 34473204].
GOLPH3 interacts with GALNT7 (BioGRID) [PMID 34473204]; GCNT1 (IntAct/BioGRID) [PMID 23027862, 34473204]; GLG1 (BioGRID) [PMID 34473204]; GLT8D1 (BioGRID) [PMID 34473204]; GMPPA (IntAct/BioGRID) [PMID 26186194, 28514442, 33961781]; GMPPB (IntAct/BioGRID) [PMID 26186194, 28514442, 33961781]; GOLIM4 (BioGRID) [PMID 34473204]; GOLM2 (BioGRID) [PMID 34473204]; GPRC5C (IntAct/BioGRID) [PMID 28514442, 33961781]; HTRA4 (IntAct/BioGRID) [PMID 31470122]; JAK2 (BioGRID) [PMID 29713848]; KIF14 (BioGRID) [PMID 31586073]; KRTCAP3 (BioGRID) [PMID 33961781]; MAN1B1 (BioGRID) [PMID 34473204]; MARS1 (BioGRID) [PMID 35831314]; MDC1 (BioGRID) [PMID 33961781]; MGAT2 (BioGRID) [PMID 34473204]; MLNR (BioGRID) [PMID 33961781]; MSH2 (BioGRID) [PMID 35831314]; MYO18A (IntAct) [PMID 19837035, 24485452]; NDUFA4 (BioGRID) [PMID 27499296]; NEDD8-MDP1 (BioGRID) [PMID 33961781]; NHLRC2 (BioGRID) [PMID 35831314]; NME4 (BioGRID) [PMID 27499296]; P2RX1 (IntAct/BioGRID) [PMID 28514442, 33961781].
GOLPH3 interacts with P2RY12 (IntAct/BioGRID) [PMID 26186194, 28514442, 33961781]; P2RY6 (IntAct/BioGRID) [PMID 30833792]; P2RY8 (IntAct/BioGRID) [PMID 28514442, 33961781]; PFDN4 (BioGRID) [PMID 26344197]; PFDN5 (BioGRID) [PMID 26344197]; PGAP4 (BioGRID) [PMID 34473204]; PLEKHA4 (BioGRID) [PMID 31091453]; PNKD (IntAct/BioGRID) [PMID 26186194, 28514442]; POMGNT1 (BioGRID) [PMID 34473204]; PRKAG2 (BioGRID) [PMID 31900314]; PRKDC (IntAct) [PMID 24485452]; PRKN (BioGRID) [PMID 35256949]; RAMP1 (BioGRID) [PMID 33961781]; RANBP1 (BioGRID) [PMID 26344197]; RASSF8 (IntAct/BioGRID) [PMID 26186194, 28514442, 33961781]; RB1 (BioGRID) [PMID 35831314]; RCC1L (IntAct/BioGRID) [PMID 26186194, 28514442, 33961781]; RUVBL2 (BioGRID) [PMID 26344197]; S100A2 (BioGRID) [PMID 33961781]; SDHAF3 (BioGRID) [PMID 27499296]; SEC61B (BioGRID) [PMID 35271311]; SEPTIN9 (BioGRID) [PMID 35831314]; SLC15A3 (IntAct/BioGRID) [PMID 30833792]; SLC39A5 (IntAct/BioGRID) [PMID 28514442, 33961781]; SNX27 (BioGRID) [PMID 34315543].
GOLPH3 interacts with SPG11 (IntAct); SRM (BioGRID) [PMID 26344197]; SSBP1 (BioGRID) [PMID 33961781]; SSTR3 (IntAct) [PMID 26617989]; ST3GAL1 (IntAct/BioGRID) [PMID 28514442, 33961781]; STAT3 (BioGRID) [PMID 29713848]; STEAP1 (IntAct/BioGRID) [PMID 27173435]; TAGLN (IntAct) [PMID 32774160]; TARDBP (BioGRID) [PMID 35831314]; TGOLN2 (IntAct/BioGRID) [PMID 29568061]; TIPRL (BioGRID) [PMID 26344197]; TMEM101 (BioGRID) [PMID 33961781]; TMEM106B (BioGRID) [PMID 35271311]; TMEM79 (BioGRID) [PMID 32924931]; TNFRSF10D (BioGRID) [PMID 33961781]; TNFRSF8 (IntAct/BioGRID) [PMID 28514442]; TNFSF14 (BioGRID) [PMID 33961781]; TNIP2 (IntAct/BioGRID) [PMID 30561431]; TPST1 (BioGRID) [PMID 34473204]; TPST2 (BioGRID) [PMID 34473204]; TRIM25 (BioGRID) [PMID 29117863]; TRIM67 (BioGRID) [PMID 36215168]; TRMT1 (BioGRID) [PMID 35831314]; TSR3 (IntAct/BioGRID) [PMID 26186194, 28514442, 33961781]; UBLCP1 (BioGRID) [PMID 33961781].
GOLPH3 interacts with UNC93B1 (IntAct/BioGRID) [PMID 30833792]; VAMP3 (BioGRID) [PMID 33961781]; VBP1 (BioGRID) [PMID 26344197]; VTI1A (BioGRID) [PMID 35271311]; XPO1 (BioGRID) [PMID 35831314]; XRCC5 (IntAct) [PMID 24485452]; XRCC6 (IntAct) [PMID 24485452]; ZRANB1 (BioGRID) [PMID 35944360].